Structure: gut muscularis
Species: Mus musculus
Database: Alliance of Genome Resources curated wild-type expression
Identifier: EMAPA:35385
Parent terms: part of gut
Child terms with annotated genes: pharynx muscularis (1); esophagus muscularis (24); rectum muscularis (2); midgut muscularis (1); duodenum muscularis (1); colon muscularis (12); intestine muscularis (41); stomach muscularis externa (14)
Aspect: anatomical structure

Genes expressed here (35):
- Ets1 (Ets proto-oncogene 1, transcription factor): (TS22, RNA in situ) PMID:15541767
- Slitrk6 (SLIT and NTRK-like family, member 6): (TS22, RNA in situ) PMID:29031500
- Tcf21 (transcription factor 21): (TS21, RNA in situ) PMID:17908931
- Inha (inhibin alpha): (TS26, immunohistochemistry) PMID:29031500; (TS23, immunohistochemistry) PMID:29031500
- Lcp1 (lymphocyte cytosolic protein 1): (TS23, immunohistochemistry) PMID:2686960
- Acta2 (actin alpha 2, smooth muscle, aorta): (TS20, immunohistochemistry) PMID:37278766; (TS21, immunohistochemistry) PMID:37278766; 1 more
- Pls3 (plastin 3 (T-isoform)): (TS23, immunohistochemistry) PMID:2686960
- Ncam1 (neural cell adhesion molecule 1): (TS21, RNA in situ) PMID:1421527
- Myocd (myocardin): (TS21, RNA in situ) PMID:11439182
- Nr2f2 (nuclear receptor subfamily 2, group F, member 2): (TS22, RNA in situ) PMID:15541767
- Igf1 (insulin-like growth factor 1): (TS26, immunohistochemistry) PMID:29031500; (TS23, immunohistochemistry) PMID:29031500
- Ptch1 (patched 1): (TS19, RNA in situ) PMID:29031500; (TS22, RNA in situ) PMID:29031500; 1 more
- Mylk (myosin, light polypeptide kinase): (TS23, RNA in situ) PMID:11121372
- Mycn (Mycn proto-oncogene, bHLH transcription factor): (TS21, knock-in reporter) PMID:24397388
- Acvr2a (activin receptor IIA): (TS20, immunohistochemistry) PMID:29031500
- Tgfbi (transforming growth factor, beta induced): (TS21, RNA in situ) PMID:10913330; (TS23, RNA in situ) PMID:10913330; 1 more
- Fgf1 (fibroblast growth factor 1): (TS23, immunohistochemistry) PMID:29031500; (TS20, immunohistochemistry) PMID:29031500; 1 more
- Nbn (nibrin): (TS22, RNA in situ) PMID:10915761
- Gas1 (growth arrest specific 1): (TS24, RNA in situ) PMID:29031500
- Gpc1 (glypican 1): (TS21, immunohistochemistry) PMID:9438425
- Tgfbr1 (transforming growth factor, beta receptor I): (TS20, immunohistochemistry) PMID:29031500; (TS20, immunohistochemistry) PMID:9879710; 1 more
- Tgfbr2 (transforming growth factor, beta receptor II): (TS20, immunohistochemistry) PMID:29031500; (TS20, immunohistochemistry) PMID:9879710
- Gdnf (glial cell line derived neurotrophic factor): (TS23, RNA in situ) PMID:8808409
- Mdk (midkine): (TS20, immunohistochemistry) PMID:29031500; (TS23, immunohistochemistry) PMID:29031500; 1 more
- Tubb3 (tubulin, beta 3 class III): (TS28, immunohistochemistry) PMID:10482239
- Cxcl12 (C-X-C motif chemokine ligand 12): (TS23, immunohistochemistry) PMID:19462459; (TS23, immunohistochemistry) PMID:29031500; 2 more
- Eno2 (enolase 2, gamma neuronal): (TS28, immunohistochemistry) PMID:10482239
- Pls1 (plastin 1 (I-isoform)): (TS23, immunohistochemistry) PMID:2686960
- Hoxb4 (homeobox B4): (TS22, RNA in situ) PMID:2463210
- Cdon (cell adhesion associated, oncogene regulated): (TS25, RNA in situ) PMID:10974670; (TS23, RNA in situ) PMID:10974670
- Ppp1r14b (protein phosphatase 1, regulatory inhibitor subunit 14B): (TS28, immunohistochemistry) PMID:15083373
- Hmcn2 (hemicentin 2): (TS22, RNA in situ) PMID:34504132
- Nrp2 (neuropilin 2): (TS23, RNA in situ) PMID:9331348
- Hoxa5 (homeobox A5): (TS26, RNA in situ) PMID:2891502
- Fgfr1 (fibroblast growth factor receptor 1): (TS26, immunohistochemistry) PMID:29031500; (TS23, immunohistochemistry) PMID:29031500

Further genes annotated to more specific terms (68):
- Qsox1 (quiescin Q6 sulfhydryl oxidase 1)
- Pdgfc (platelet-derived growth factor, C polypeptide)
- Ackr4 (atypical chemokine receptor 4)
- Nrg1 (neuregulin 1)
- Myog (myogenin)
- Gpx2 (glutathione peroxidase 2)
- Sgpl1 (sphingosine phosphate lyase 1)
- Lmo4 (LIM domain only 4)
- Mc1r (melanocortin 1 receptor)
- Thbs1 (thrombospondin 1)
- Meox2 (mesenchyme homeobox 2)
- Pdgfa (platelet derived growth factor, alpha)
- Ager (advanced glycosylation end product-specific receptor)
- Npnt (nephronectin)
- Syp (synaptophysin)
- Arhgef12 (Rho guanine nucleotide exchange factor 12)
- Dmd (dystrophin, muscular dystrophy)
- Myf5 (myogenic factor 5)
- Svep1 (sushi, von Willebrand factor type A, EGF and pentraxin domain containing 1)
- Ntf3 (neurotrophin 3)
- Tagln (transgelin)
- Id3 (inhibitor of DNA binding 3)
- Kit (Kit proto-oncogene receptor tyrosine kinase)
- Hmgn1 (high mobility group nucleosomal binding domain 1)
- Nos1 (nitric oxide synthase 1, neuronal)
- Sod1 (superoxide dismutase 1, soluble)
- Lims1 (LIM and senescent cell antigen-like domains 1)
- Hmgn2 (high mobility group nucleosomal binding domain 2)
- Pcdha9 (protocadherin alpha 9)
- Popdc2 (popeye domain containing 2)
- Id2 (inhibitor of DNA binding 2)
- Bmp7 (bone morphogenetic protein 7)
- Cacng4 (calcium channel, voltage-dependent, gamma subunit 4)
- Sod2 (superoxide dismutase 2, mitochondrial)
- Itga9 (integrin alpha 9)
- Hmga2 (high mobility group AT-hook 2)
- Gpx3 (glutathione peroxidase 3)
- Lims2 (LIM and senescent cell antigen like domains 2)
- Dlk1 (delta like non-canonical Notch ligand 1)
- Tac1 (tachykinin 1)
- Gfra4 (glial cell line derived neurotrophic factor family receptor alpha 4)
- Myh11 (myosin, heavy polypeptide 11, smooth muscle)
- Braf (B-Raf proto-oncogene, serine/threonine kinase)
- Synm (synemin, intermediate filament protein)
- Sostdc1 (sclerostin domain containing 1)
- Itln1 (intelectin 1 (galactofuranose binding))
- Shc4 (SHC (Src homology 2 domain containing) family, member 4)
- Ccn5 (cellular communication network factor 5)
- Id1 (inhibitor of DNA binding 1, HLH protein)
- Nt5c3 (5'-nucleotidase, cytosolic III)
- Thbs2 (thrombospondin 2)
- Slc18a3 (solute carrier family 18 (vesicular monoamine), member 3)
- Myf6 (myogenic factor 6)
- Trpv1 (transient receptor potential cation channel, subfamily V, member 1)
- Foxf1 (forkhead box F1)
- Kif26a (kinesin family member 26A)
- Sod3 (superoxide dismutase 3, extracellular)
- Ceacam1 (CEA cell adhesion molecule 1)
- Adm (adrenomedullin)
- Tnc (tenascin C)
- Adamts15 (ADAM metallopeptidase with thrombospondin type 1 motif 15)
- Calca (calcitonin/calcitonin-related polypeptide, alpha)
- Rras2 (RAS oncogene related 2)
- Tgfb1 (transforming growth factor, beta 1)
- Ppp1r14a (protein phosphatase 1, regulatory inhibitor subunit 14A)
- Bcl2 (B cell leukemia/lymphoma 2)
- Ccn2 (cellular communication network factor 2)
- Mki67 (antigen identified by monoclonal antibody Ki 67)
